mRNA transcription
Mus musculus, miEAA, miRPathDB GO Biological process mature

microRNAs (11):
mmu-miR-135a-5p, mmu-miR-135b-5p, mmu-miR-23a-3p, mmu-miR-23b-3p, mmu-miR-34c-5p, mmu-miR-449a-5p, mmu-miR-449b, mmu-miR-449c-5p, mmu-miR-511-5p, mmu-miR-532-5p, mmu-miR-582-5p
